# EGFR-dependent Endothelin signaling events

Organism: Rattus norvegicus
Source: NCI-Nature Pathway Interaction Database, Enrichment Map gene sets
Note: members projected from human orthologs

Genes (9):
Edn1 Ednra Egf Egfr Grb2 Hras Mtor Shc1 Sos1
